Organism: Homo sapiens
Source: miEAA, NPInter mature

microRNAs (74):
- hsa-miR-449b-3p
- hsa-miR-140-3p
- hsa-miR-485-3p
- hsa-miR-4429
- hsa-miR-93-3p
- hsa-miR-542-3p
- hsa-miR-20b-3p
- hsa-miR-488-3p
- hsa-miR-181b-3p
- hsa-miR-130b-3p
- hsa-miR-219a-5p
- hsa-miR-25-3p
- hsa-miR-374b-3p
- hsa-miR-1197
- hsa-miR-34c-5p
- hsa-miR-495-3p
- hsa-miR-335-3p
- hsa-miR-129-5p
- hsa-miR-4306
- hsa-miR-7-2-3p
- hsa-miR-497-3p
- hsa-miR-4735-5p
- hsa-miR-367-3p
- hsa-miR-655-3p
- hsa-miR-4644
- hsa-miR-539-3p
- hsa-miR-582-3p
- hsa-miR-4262
- hsa-miR-670-5p
- hsa-miR-375-3p
- hsa-miR-506-3p
- hsa-miR-300
- hsa-miR-6835-3p
- hsa-miR-320c
- hsa-miR-487b-3p
- hsa-miR-340-5p
- hsa-miR-424-5p
- hsa-miR-489-3p
- hsa-miR-154-3p
- hsa-miR-374a-3p
- hsa-miR-381-3p
- hsa-miR-106b-3p
- hsa-miR-526b-3p
- hsa-miR-320b
- hsa-miR-449a
- hsa-miR-92a-1-5p
- hsa-miR-320d
- hsa-miR-190a-5p
- hsa-miR-1224-3p
- hsa-miR-376c-3p
- hsa-miR-196b-3p
- hsa-miR-374c-5p
- hsa-miR-185-3p
- hsa-miR-30b-3p
- hsa-miR-130a-3p
- hsa-miR-186-3p
- hsa-miR-212-5p
- hsa-miR-296-3p
- hsa-miR-410-3p
- hsa-miR-299-3p
- hsa-miR-543
- hsa-miR-106a-3p
- hsa-miR-4458
- hsa-miR-371a-3p
- hsa-miR-190b-5p
- hsa-miR-487a-3p
- hsa-miR-5688
- hsa-miR-519d-3p
- hsa-miR-382-5p
- hsa-miR-384
- hsa-miR-15b-5p
- hsa-miR-92b-3p
- hsa-miR-494-3p
- hsa-miR-363-5p

microRNA set: NONHSAG015595
